microRNA set: NONHSAG004469
Species: Homo sapiens
Database: miEAA, NPInter mature

microRNAs (3):
- hsa-miR-136-3p
- hsa-miR-193b-3p
- hsa-miR-330-3p
